Gene list: MP_RESPIRATORY_SYSTEM_PHENOTYPE
Species: Mus musculus
Database: MSigDB 2026.2.Mm, Mammalian Phenotype Ontology
Description: the observable morphological and physiological characteristics of the mammalian system responsible for the exchange of oxygen and carbon dioxide with the environment that are manifested through development and lifespan
Exact source: MP:0005388

Members (1455):
1700016L21Rik, 1700067K01Rik, 4933434E20Rik, 9030622O22Rik, AA467197, Abca1, Abca12, Abca3, Abcb11, Abcg1, Abcg5, Abcg8, Abl1, Acan, Ace2, Ache, Ackr3, Actn4, Acvr2b, Ada, Adam17, Adam26a, Adamts10, Adamts18, Adamts2,
Adamts7, Adamtsl2, Adcy9, Adgra2, Adgrf5, Adipoq, Adk, Adm, Adm2, Adnp2, Adora1, Adora2a, Adora3, Adra2b, Afap1l2, Aff4, Aggf1, Agl, Agrn, Ahr, Aire, Ak7, Akap12, Akna, Akr1a1,
Akr1c21, Aldh1a2, Aldh1a3, Aldoc, Alk, Alkbh1, Alox8, Alpl, Alx1, Amelx, Ampd3, Angpt2, Ank, Ank3, Ankrd11, Anks6, Ano1, Anp32b, Anxa1, Ap1b1, Ap3b1, Ap4e1, Apaf1, Apbb1ip, Apbb2,
Aplnr, Apoe, Aqp1, Aqp3, Aqp5, Arap1, Arb2a, Arhgap5, Arid4a, Arid5b, Arih2, Arl6, Arpin, Arsb, Asah1, Asap1, Asb4, Ascl1, Ash1l, Atf2, Atf3, Atf5, Atg101, Atmin, Atoh1,
Atox1, Atp11a, Atp1a2, Atp1a3, Atp23, Atp2a1, Atp2a2, Atp2b1, Atp7a, Atr, Atxn1l, B3glct, B3gnt2, B4galt1, B9d2, Bach2, Bag3, Bag5, Bag6, Barx1, Baz1b, Bbs1, Bbs2, Bbs4, Bcas1,
Bcl6, Bclaf1, Bdnf, Bid, Bin3, Bloc1s6, Bmal1, Bmi1, Bmp4, Bmp5, Bmp7, Bmper, Bmpr2, Borcs5, Bpifa1, Bpifb1, Bpnt2, Braf, Brd2, Brd4, Bsg, Btbd18, Btbd7, C1ra, C3ar1,
C9orf72, Cabin1, Cacna1a, Cacna1h, Cacna1s, Cacna2d2, Cadps, Calca, Caprin1, Car2, Card11, Carm1, Carns1, Casp3, Casp4, Casp9, Catsper3, Cav1, Cav2, Cavin1, Cavin2, Cbs, Cbx6, Cby1, Cc2d1a,
Cc2d2a, Ccdc124, Ccdc198, Ccdc33, Ccdc39, Ccdc40, Cckar, Ccn2, Ccno, Ccr1, Ccr2, Ccr3, Ccr4, Ccr5, Ccs, Cd14, Cd163, Cd1d1, Cd300lf, Cd44, Cd47, Cd59a, Cd72, Cdh26, Cdk10,
Cdk13, Cdk5, Cdk7, Cdkn1c, Cdkn2c, Cdo1, Cdon, Cebpa, Cebpd, Cebpe, Cebpg, Cela1, Celsr1, Celsr3, Cep135, Cep290, Cers1, Cert1, Ces1c, Cetn2, Cfap206, Cfap43, Cfap45, Cfap53, Cfap54,
Cfc1, Cftr, Chchd7, Chd2, Chd7, Chfr, Chl1, Chrd, Chrm1, Chrm2, Chrm3, Chrna7, Chrnb2, Chrne, Chrng, Chst11, Chtop, Chuk, Cic, Cilk1, Ciroz, Cisd2, Cish, Cited2, Clca1,
Clcn7, Cldn18, Clec1b, Clec4a4, Clec4d, Clec7a, Clic5, Clip3, Clock, Clp1, Clrn1, Clstn3, Clxn, Cmklr1, Cnga2, Cngb3, Col11a1, Col11a2, Col1a1, Col25a1, Col27a1, Col2a1, Col3a1, Col4a1, Col4a2,
Col5a2, Col6a1, Copa, Cox20, Cox4i2, Cpa3, Cpb2, Cpeb2, Cpeb4, Cplane1, Cplane2, Cpt2, Crb3, Creb1, Crebbp, Crh, Crhr1, Crk, Crkl, Crlf2, Crocc, Crppa, Crybb3, Csf2, Csf2ra,
Csf2rb, Csgalnact1, Csk, Csrp3, Ctcf, Ctla4, Ctnnb1, Ctnnbip1, Ctsa, Ctsh, Ctsk, Cttn, Cul7, Cux1, Cxadr, Cxcr2, Cxcr3, Cxcr4, Cyba, Cyld, Cyp1a2, Cyp26b1, Cyp27a1, Cyp2c23, Cyrib,
Cysltr1, Cysltr2, Cyth4, Dach1, Dagla, Dand5, Daw1, Dbnl, Dbt, Dbx1, Dcaf15, Dcaf5, Dcaf8, Dcbld2, Dcc, Dchs1, Ddi2, Ddr2, Dedd, Dennd1b, Derl2, Dgkd, Dhcr7, Dis3l2, Disp1,
Dkc1, Dkk1, Dlg1, Dlx2, Dlx5, Dlx6, Dmrt2, Dnaaf11, Dnaaf2, Dnaaf3, Dnaaf4, Dnaaf5, Dnah1, Dnah11, Dnah5, Dnah9, Dnai1, Dnai2, Dnal1, Dnm1l, Dnmt3b, Dock1, Dok7, Dpcd, Dph1,
Dpp4, Dppa4, Dram1, Drc1, Drd2, Dscam, Dsel, Dsg3, Dspp, Dtx1, Dusp1, Dusp13b, Dusp14, Dusp22, Dvl3, Dync1li1, Dync2h1, Dynll1, E2f2, E2f3, E2f4, Ebf2, Ecel1, Ecsit, Eda,
Edaradd, Edn2, Ednra, Ednrb, Eef2kmt, Efemp2, Efnb2, Efs, Egfr, Egln1, Egr1, Egr2, Ehbp1l1, Ehmt1, Eif4e2, Elfn2, Elk3, Eln, Emb, Eng, Enkd1, Enpp1, Enpp3, Entpd1, Ep300,
Epas1, Epc2, Epha3, Epo, Eprs1, Eps15l1, Eps8l1, Erbb2, Erbb3, Erg, Errfi1, Esr1, Esr2, Esrp1, Etv5, Exph5, Eya1, Eya3, Ezh2, F13a1, Fam120c, Fam167a, Fam185a, Fam20a, Fam20b,
Fam219a, Fam221a, Fancl, Fancm, Fas, Fasl, Fat3, Fat4, Fbln1, Fbln5, Fbn1, Fbxo45, Fbxw15, Fbxw5, Fbxw7, Fbxw8, Fbxw9, Fcgr2b, Fen1, Fendrr, Fezf1, Fezf2, Ffar2, Fgf10, Fgf18,
Fgf23, Fgf9, Fgfr1, Fgfr2, Fgfr3, Fgfrl1, Fkbp1a, Fkbp8, Flna, Flnb, Flnc, Flvcr2, Fnip1, Foxa2, Foxc1, Foxc2, Foxd1, Foxf1, Foxg1, Foxh1, Foxi3, Foxj1, Foxm1, Foxo3, Foxp2,
Foxp3, Foxp4, Fpr2, Fras1, Frem1, Frem2, Frrs1l, Fscn1, Fst, Fstl1, Fubp1, Fut8, Fuz, Fxr1, Fzd3, G3bp1, Gad1, Gak, Gas1, Gas2l2, Gas8, Gata1, Gata3, Gata4, Gba1,
Gbe1, Gcn1, Gdf11, Gdf6, Gfi1b, Gfy, Git1, Git2, Gja1, Glce, Gli2, Gli3, Glra1, Gls, Gmnc, Gnas, Gnb1, Gng8, Gnl2, Gnptab, Golga2, Gorab, Gpank1, Gpc3, Gpc6,
Gphn, Gpi1, Gpr132, Gpr4, Gprc5a, Gpsm1, Grb10, Greb1l, Grem1, Grhl2, Grin1, Grk5, Gsc, Gskip, Gsn, Gstcd, Gsx2, Gt(ROSA)26Sor, Gtf2i, Gtf2ird1, Gucy1a1, Gusb, Gyg1, Gys1, H13,
H2bc21, Has3, Hat1, Havcr1, Hbegf, Hbs1l, Hc, Hcfc1, Hck, Hcrt, Hdnr, Hectd3, Heg1, Hells, Hes1, Hesx1, Hey2, Hgsnat, Hhat, Hhex, Hhip, Hif1an, Hif3a, Higd1c, Hikeshi,
Hlx, Hmgb1, Hmgn5, Hmox1, Hmox2, Hnf4g, Hnrnpa3, Hoatz, Hook3, Hopx, Hormad2, Hoxa1, Hoxa2, Hoxa3, Hoxa5, Hoxb1, Hoxb2, Hoxb4, Hpcal4, Hprt1, Hps1, Hpse, Hras, Hs6st1, Hsd11b1,
Hspa5, Hspb8, Hspg2, Hyal1, Hyal3, Hycc1, Hydin, Icam2, Id1, Ids, Idua, Ifi27l2a, Ifng, Ift140, Ift172, Ift25, Ift27, Ift74, Ift88, Igf1, Igf1r, Igf2r, Ighm, Ighmbp2, Ihh,
Ikbke, Ikzf1, Il10, Il13, Il13ra1, Il13ra2, Il17ra, Il17rb, Il2, Il22, Il25, Il2ra, Il33, Il36g, Il4, Il4ra, Il5, Il6, Ilf3, Impact, Inpp5d, Inppl1, Insm1, Invs, Ipo7,
Irx1, Isl2, Ism1, Itga3, Itga8, Itga9, Itgb4, Itgb6, Itpa, Ivns1abp, Jag2, Jak1, Jam3, Jarid2, Jmjd6, Kat2a, Kcna2, Kcnab3, Kcnd1, Kcne3, Kcnj13, Kcnj2, Kcnj3, Kcnk5, Kcnn3,
Kcnq1ot1, Kcnq2, Kdf1, Kdm1a, Kdm6a, Kdm6b, Kif19a, Kif1b, Kif27, Kif5a, Kif7, Kifbp, Kirrel3, Kit, Kl, Klf2, Klf3, Klf7, Klhl6, Klk4, Klrc1, Kmt5b, Kras, Krt1, Krt14,
Krt33a, Krtap8-1, Ky, Lactb2, Lama2, Lama5, Lamb3, Lamc1, Lamc2, Lamp3, Lat, Lbr, Ldb3, Ldha, Lefty1, Lep, Lepr, Lfng, Lgals1, Lgals3, Lgr5, Lhcgr, Lhx4, Lilrb4a, Lipa,
Lman2l, Lmf1, Lmna, Lmnb1, Lmnb2, Lmo4, Lmo7, Lmod2, Lox, Loxl1, Loxl3, Lpar2, Lpar4, Lpcat1, Lpin1, Lpl, Lpo, Lrp2, Lrp4, Lrp6, Lrrc56, Lrrc8a, Lrrk2, Lrrtm2, Lta,
Ltb, Ltb4r1, Ltbp3, Ltbp4, Ltc4s, Ltn1, Lyst, Lyz2, Lztr1, Madd, Mafb, Magi1, Man1a2, Man2a1, Map3k14, Mapk6, Mapk8ip3, Marchf6, Marchf8, Mark2, Marveld2, Matr3, Mbd5, Mcidas, Mcm2,
Mcrip1, Mdfi, Mdfic, Meak7, Mecom, Mecp2, Med1, Meg3, Megf8, Meis1, Meis3, Memo1, Met, Mettl5, Mex3c, Mfap4, Mgp, Mgrn1, Mia3, Mir140, Mir155, Mir199a-2, Mir223, Mir34a, Mkks,
Mks1, Mmachc, Mmp10, Mmp14, Mmp15, Mmp2, Mmp21, Mmp9, Mmut, Mn1, Mns1, Mnx1, Mogs, Morc2a, Morf4l1, Mosmo, Mpig6b, Mpl, Mpp1, Mpz, Mrap, Mrtfb, Msn, Msx1, Mtap,
Mtg1, Mtm1, Muc4, Muc5b, Mus81, Musk, Mybphl, Mycbp2, Mycn, Myd88, Myf5, Myf6, Myh11, Mylpf, Mymx, Myog, Myzap, N4bp1, Naa10, Nabp2, Nadsyn1, Nalcn, Napa, Nat8f5, Ncf1,
Ncf2, Nckap1l, Ncoa1, Ndel1, Ndfip1, Ndn, Ndst1, Ndufs4, Nedd4l, Neil2, Nek6, Nek8, Nell1, Nemf, Neu1, Neu4, Neurod1, Nf1, Nfe2l2, Nfib, Nfkb1, Nfkb2, Nfkbiz, Ngfr, Nhsl1,
Nipal3, Nisch, Nkd1, Nkx2-1, Nkx2-3, Nkx2-5, Nkx2-9, Nkx3-2, Nlrp1a, Nme5, Nme7, Nmnat2, Nmral1, Nodal, Nog, Nol3, Nos1, Nos2, Nos3, Nosip, Notum, Nox4, Npas3, Npat, Npc1,
Npc2, Npr1, Npr2, Npsr1, Npy1r, Npy2r, Nr1h2, Nr3c1, Nrg1, Nrp2, Nrxn1, Nsun2, Ntf3, Ntrk2, Ntrk3, Nubp1, Nucks1, Nudt19, Nwd1, Nxnl2, Odad2, Odad3, Odad4, Oga, Ola1,
Olig2, Olig3, Or1e21, Or2b4, Or51e2, Osr1, Otub1, Otx2, P2rx2, P2ry14, Padi6, Pak1ip1, Pald1, Pam, Pamr1, Panx1, Parl, Parp12, Parp6, Pask, Pax3, Pax6, Pax7, Pax9, Pbrm1,
Pbx1, Pbx3, Pcmt1, Pcnt, Pcsk5, Pcsk6, Pdcd1, Pdcd6ip, Pdgfa, Pdgfb, Pdgfc, Pdgfra, Pdlim7, Pdpn, Pds5a, Pds5b, Pdzk1, Pecam1, Pex10, Pex13, Pex5, Pfdn1, Pfn4, Pgap1, Phex,
Phf14, Phip, Phox2a, Phox2b, Phpt1, Pias1, Pierce1, Pik3cb, Pik3cd, Pikfyve, Pip4k2c, Pitx2, Pitx3, Pkd1, Pkd1l1, Pkd2, Pkdcc, Pkhd1, Pknox2, Pla2g15, Pla2g4a, Plaa, Plagl1, Plat, Plau,
Plaur, Plcb2, Plg, Plod3, Plppr5, Pls3, Plvap, Plxnd1, Pnck, Pnpla2, Polb, Por, Pot1a, Pou2af2, Pou3f1, Ppargc1a, Ppme1, Prdm16, Prdm8, Prdx3, Prdx6, Prg2, Prickle1, Prkab1, Prkcq,
Prkdc, Prkn, Prkra, Prop1, Prox1, Prrx1, Prss57, Prtg, Prx, Psap, Psen1, Psen2, Psip1, Pskh1, Psme4, Psph, Ptbp2, Ptch1, Ptchd4, Ptgdr, Ptger2, Ptger4, Ptges3, Ptgs1, Ptgs2,
Pth1r, Pthlh, Ptk2, Ptk7, Ptpn11, Ptpn22, Ptpn6, Ptprb, Ptprc, Ptx3, Pura, Pygo2, Qsox1, Rab38, Raf1, Rag1, Rag2, Rai1, Raly, Rap1gds1, Rapsn, Rara, Rarb, Rarg, Rassf9,
Rb1, Rbm7, Rbpms, Rc3h1, Rc3h2, Rcn3, Rdh10, Rel, Rela, Relb, Ret, Rgn, Rgs16, Rgs3, Rgs9, Rhot1, Riox2, Ripk4, Ripply2, Rmrp, Rnase2a, Rnf128, Rnf208, Rnf213, Rnf34,
Robo1, Robo3, Robo4, Rock1, Rogdi, Ropn1l, Ror1, Ror2, Rora, Rpgrip1l, Rpl10a, Rpl38, Rragc, Rsph9, Rspo2, Runx1, Runx2, Runx3, Rxfp1, Rxfp2, Rxra, Ryk, Ryr1, S100a1, S1pr2,
Safb, Sall3, Sall4, Samd1, Satb2, Sav1, Sc5d, Scara5, Scg5, Scgb1a1, Scgb3a1, Scgb3a2, Schip1, Scn10a, Scn1a, Scn2a, Scn4a, Scn5a, Scn8a, Scnn1a, Scnn1g, Scrib, Scube3, Sec23b, Sec24b,
Selenon, Semg1, Sepsecs, Serpinb1a, Serpinb3a, Serpinb9, Serpine1, Setd7, Sfn, Sftpa1, Sftpb, Sftpc, Sftpd, Sgca, Sgcd, Sgcg, Sgpl1, Sh3bp2, Sh3pxd2a, Sh3pxd2b, Sharpin, Shh, Siglec1, Siglecf, Sim2,
Sinhcaf, Sirt1, Six1, Six3, Skor2, Slc10a7, Slc12a5, Slc17a6, Slc23a2, Slc23a3, Slc27a4, Slc29a3, Slc2a10, Slc32a1, Slc35c1, Slc38a2, Slc4a4, Slc5a3, Slc5a7, Slc6a9, Slc7a7, Slco4c1, Slit3, Smad9, Smg9,
Smpd1, Smpd3, Snap25, Snhg14, Snord50a, Snord50b, Snx5, Socs1, Socs2, Sox10, Sox11, Sox14, Sox2, Sox4, Sox5, Sox6, Sox9, Sp3, Sp6, Sp7, Sp8, Spag17, Spata6, Spdef, Spef2,
Speg, Spin4, Spp1, Spred1, Spry2, Spta1, Srrm4, Srsf5, Ssr2, Ssr3, Sstr4, Stac3, Stard7, Stat1, Stat6, Stim1, Sting1, Stk10, Stk11, Stk36, Stk40, Stxbp2, Suco, Sufu, Sulf2,
Sumo1, Syk, Syne1, Syt1, Syt17, Taar6, Tab1, Tacr1, Tank, Tars1, Tbc1d25, Tbc1d32, Tbce, Tbx1, Tbx15, Tbx18, Tbx21, Tbx22, Tbxa2r, Tcf15, Tcf21, Tcf7l2, Tcof1, Tekt2, Tert,
Tet1, Tfap2a, Tfap2b, Tfcp2l1, Tgds, Tgfa, Tgfb1, Tgfb2, Tgfb3, Tgfbr1, Tgfbr2, Tgif1, Th, Thap11, Thbd, Thbs1, Thoc2, Thoc6, Thpo, Thrb, Thy1, Ticam1, Tie1, Timp1, Timp3,
Tiparp, Tk1, Tlr2, Tlr3, Tlr4, Tlr5, Tlr7, Tlx3, Tmco1, Tmem100, Tmem107, Tmem116, Tmem132a, Tmem219, Tmem241, Tmem38b, Tmem94, Tmprss2, Tmtc3, Tnf, Tnfaip6, Tnfaip8l2, Tnfrsf11a, Tnfrsf1a, Tnfrsf1b,
Tnfsf11, Tnni3, Tnrc6c, Tns3, Tom1l2, Tomm5, Top2b, Top3b, Tph1, Tph2, Tpi1, Tpp1, Tpsg1, Traf3ip2, Traf4, Traj18, Trappc2, Trappc9, Trex1, Trim71, Trim9, Trip11, Trp53, Trp53bp1, Trp63,
Trp73, Trpa1, Trpc2, Trps1, Trpv4, Tshz1, Tshz3, Tslp, Ttc8, Ttl, Ttll1, Ttll13, Tubb2b, Tubb3, Tubb4b, Tulp4, Twist2, Twsg1, Tyk2, Tyro3, Uaca, Ulk4, Unc13a, Unc80, Unc93b1,
Uncx, Unk, Upk1a, Usp13, Usp25, Usp38, Vamp4, Vamp5, Vangl2, Vax1, Vdac3, Vegfa, Vip, Vmn2r1, Vmn2r116, Vmn2r117, Vmn2r81, Vsir, Wbp11, Wdpcp, Wdr11, Wdr35, Wfdc2, Wipf1, Wiz,
Wnt2, Wnt5a, Wnt7b, Wt1, Wwp2, Wwtr1, Xdh, Xpnpep1, Xrcc2, Ybx1, Yy1, Zap70, Zeb1, Zfand5, Zfhx4, Zfp148, Zfp275, Zfp35, Zfp423, Zfp451, Zfp521, Zfp536, Zfpm2, Zic2, Zic3,
Zim1, Zmynd10, Zmynd11, Zscan10, Zswim8
